Kinase: ERBB3 (erb-b2 receptor tyrosine kinase 3)
Species: Homo sapiens
Database: KEA3, GTEx.coexp library
Content: genes co-expressed with the kinase across GTEx samples

Co-expressed genes (300):
ABCD3, ABHD17C, ACVR1B, ADGRF4, ADGRG6, AFDN, AFDN-DT, ALDH3B2, ANKRD22, ANO9, ANXA9, AP1M2, APH1A, ARHGAP32, ARHGEF16, ARHGEF35, ARHGEF37, ARHGEF5, ATP10B, ATP2C2, ATP2C2-AS1, B3GNT3, B4GALNT3, BAIAP2, BAIAP2L1,
BICDL2, BNIPL, C19orf33, C1orf116, C1orf210, C2CD4D, C3orf52, C6orf132, C9orf152, CA12, CA13, CAMSAP3, CAPN1, CAPN5, CAPNS2, CARD14, CASZ1, CBLC, CBR1, CC2D1A, CCDC120, CD2AP, CD9, CDC42BPG, CDC42EP1,
CDCP1, CDH1, CDS1, CERS3, CGN, CHMP4C, CHP2, CLDN1, CLDN4, CLN8, COL17A1, CORO2A, CRB3, CTNND1, CWH43, CXADR, CYP2R1, CYP3A5, CYP4F12, DDR1, DEGS2, DNM2, DNMBP, DOK4, DOLPP1,
DQX1, EEIG1, EFNA4, EFS, EHF, ELF3, ELMO3, ELOVL1, ENTPD2, EPHA1, EPHB3, EPHX3, EPN3, EPRS1, EPS8L2, ERBB2, ESRP1, ESRP2, EVPL, EXPH5, EZR, F11R, F2RL1, FAM135A, FLNB,
FOXQ1, FRMD8, FXYD3, GALE, GALNT3, GAN, GGT6, GIPC1, GJB3, GJB5, GLTP, GPR87, GPRIN2, GRB7, GRHL1, GRHL2, GRTP1, H1-0, HECTD3, HES2, HIP1R, HMGCR, HNF1A-AS1, HR, IGSF3,
IGSF9, IL17RE, IL18, IL20RA, IL20RB, INAVA, IP6K2, IQANK1, IRF6, ITGA6, ITGB4, ITPR3, ITPRID2, JUP, KCNK5, KCTD11, KDF1, KIF13B, KLF3, KLF5, KLK11, KLRG2, KRT19, KRTCAP3, LAD1,
LAMB3, LGALS3, LINC00511, LINC01133, LINC01876, LIPH, LLGL2, LPIN3, LRATD2, LRRC1, LSR, LYPD3, MAL2, MAPK13, MARVELD2, MARVELD3, MBOAT1, MBOAT2, MICALL1, MINK1, MST1R, MYCL, MYO5B, MYO6, NCCRP1,
NDFIP2, NDRG1, NECTIN1, NECTIN4, NHSL1, NHSL3, NIPAL1, OCLN, OR2A7, OR7E14P, OVOL2, PAK4, PCDH1, PDCD4, PERP, PFKL, PGAP3, PGLYRP3, PHACTR4, PIK3C2G, PKP1, PKP3, PLEKHA7, PLEKHG6, PLEKHN1,
PLLP, PLPP2, POF1B, POU3F1, PPFIBP2, PROM2, PRR15L, PRRG2, PRRG4, PRSS8, PTK6, PTPRF, RAB14, RAB25, RAB27B, RAPGEFL1, RARG, RASSF10, RASSF6, RASSF7, RDH13, REEP4, RELCH, RHBDL2, RNF43,
RTKN, SACK1B, SACK1C, SACK1E, SACK1F, SACK1G, SACK1H, SCAMP2, SCNN1A, SCNN1B, SCRIB, SDC1, SDCBP2, SDR42E1, SELENOI, SEMA4G, SERINC2, SERPINB5, SGPL1, SH2D3A, SH3GLB2, SHPK, SLC12A2, SLC22A23, SLC25A5,
SLC27A4, SLC2A1, SLC35A3, SLC35D2, SLC44A3, SMIM22, SMIM5, SOWAHB, SOWAHC, SOX10, SPINT1, SPINT1-AS1, ST14, ST6GALNAC1, STAP2, STK24, STX19, STYK1, TACSTD2, TCHP, TET3, TFAP2A, TGFA, TINCR, TJP3,
TMC4, TMEM134, TMEM184A, TMEM238, TMEM254, TMEM45B, TMEM54, TMEM79, TMPRSS13, TNK1, TOX3, TRIM29, TRPV3, TTC22, TUFT1, VAMP8, VANGL2, VAV3, VWA2, ZBTB7B, ZBTB7C, ZKSCAN1, ZNF440, ZNF57, ZNF750
